Organism: Mus musculus (genes given as human orthologs)
Source: Harmonizome dataset Allen Brain Atlas Adult Mouse Brain Tissue Gene Expression Profiles
Set type: tissue
Association: gene-tissue associations by differential expression of gene across tissues
Measurement: gene expression by in situ hybridization

High expression (252):
KNTC1 BTBD16 TUBD1 INSC SUPV3L1 PTPN11 DDX4 OTOP3 PPIE HSF2BP CAVIN4 SLFNL1 IL10 ABCG8 IRF6 PRC1 GPT2 RNASEH2B EPHA2 ABCC8 CLDND2 STAG3 RCCD1 MAP3K14 METTL15
TTN LBR LRRCC1 PHEX ZBTB6 TSHB BATF3 NUDT13 RTP1 GBP6 DPY19L2 SNAPC2 PEMT ATP2C1 DUOX1 NELL1 TRPM1 TMEM45B CAPRIN2 TSGA13 ZNF726 TRIP13 SLC46A3 ARL9 OR52I2
RIBC1 DMRT1 DUSP12 MEX3C MDH1 NSMCE2 CIB1 ERP27 BPIFB3 HES3 ZNF580 UPF3B OR52B4 AMTN OR2B11 STX5 FZD5 GNRHR SP1 APOA1 SERTAD3 TDP2 DNAH8 ACTL9 TBC1D22A
PRSS57 ARL5B TINF2 SARS2 ACTRT3 CDH7 EPHA1 AIRIM TTPA TRNT1 TNKS SLCO4C1 OR1I1 CLEC10A TNC AGXT2 CHSY1 ST3GAL6 B3GAT3 C16orf96 LHFPL2 TAS2R10 CLEC14A ADAMTS13 SHROOM4
TUBB2A ZNF502 PPARA LIPI TPX2 KIRREL1 GRP GPR33 RWDD4 BACE2 GFRA4 C8G FEN1 SMARCD2 PTGER3 CHFR SPINK1 SHD LARP7 CTPS1 CDC25C TMEM258 MEIOB C2CD4A CCDC110
SEMA3F TIPARP SUSD5 RNF111 LOC730159 PRAP1 RNF220 MRGBP PSTPIP1 CLCF1 SLC34A3 POPDC2 SNAPC5 AHR ACBD7 ZNF423 LYG2 CDCA3 SEMA5B KIZ NRIP2 SLC7A13 UXT KANSL1L SMAD7
WNT5B RBMS3 SNX29 IKZF4 MARCHF11 ATR H2AJ SPATS1 FBXL17 MBOAT1 CHST3 SLC22A25 GSTCD PDCD1LG2 MIEF2 CEND1 TDP1 KRTAP13-2 TRIM59 LYPD6B GTSF1 FAM89A IL1RAP SPACA7 UNC45B
TCF7L2 TSTD1 DDX59 OR51D1 LCP2 PTOV1 NXPH1 GRIN2D LRRD1 UPK1A CFAP20DC NEUROG1 PTH2R NFKBIB NCAPG2 EPHA8 OTX1 C16orf46 KLRB1 SLC29A1 AMBP RGL2 MINPP1 TEKTL1 RFX6
ANG OXNAD1 PREPL APOC4 CCBE1 RGS6 SPINDOC GABRB2 ADGRF5 DDX31 PRORP ACOT13 NOXRED1 FFAR3 HAS1 BUB1B RC3H1 PSD4 OR4C45 PLEKHA8 CLMB SLFN12L FOXH1 PCDHA1 RNASE10
POC1B GDPD1 SLCO1B3 CDH24 LOXL3 RHBDL2 ZSCAN21 F2RL2 PPARGC1A ZSWIM5 TMEM263 CACHD1 NOTO GABRA4 OR4K5 SPATA3 BRI3BP NCAPD3 FMO2 POU4F3 ZCCHC7 TXK OLFM4 LLGL1 UNKL
MED12L DIPK1C

Low expression (196):
ADH1C, TMEM107, CIMAP1C, SENP1, TMEM69, GPRC6A, CYP2C8, BTG3, SLC35D1, SNTA1, CCNB2, CEP152, ORC5, CTDSPL, TTR, CRIPTO, ZSWIM3, IL16, ACER1, TOR1A, SLC15A3, FOXO1, PRLHR, MYO1E, LCLAT1,
TRMT9B, FABP6, PEX11G, IGFBP1, CEBPE, CNTF, OR5J2, PLPPR1, ESR2, SLC44A3, MIOX, ACCS, FEZF1, MYH3, MGAM, TLR8, ZDHHC18, ADAM11, GUCY2D, ASTE1, PCDH8, CCT6B, GP6, C11orf86, PLA2G2D,
RNF139, MMP11, CLDN6, FGF6, PRSS22, TNFRSF11B, RSPO2, SUSD3, KBTBD12, EIF4ENIF1, C12orf42, SARDH, KLF11, TAS2R7, ROR1, TMEM190, CST9L, CYP24A1, NRAS, BPIFB2, SLC51A, SLC16A7, ATF1, SLC24A4, PRKAA2,
HEATR3, GBP4, ZDHHC13, SMAD6, PADI1, DPYD, ATP10B, ZFAND5, TNIP3, CLHC1, CELA2A, ALPK2, FDXACB1, DDAH2, ZNF496, SH3TC1, IRX4, STAG1, TRIM38, NEUROG2, OAS2, TAF6L, NNMT, B3GNT7, CENPN,
TSPAN31, OCA2, WFDC9, RPA3, ZNF518A, ZBP1, PLA2G2C, CEP192, SDCBP2, TBL1X, VNN1, SPAG16, TIGD4, STAT4, PLSCR4, DAPL1, TMEM117, LAT2, LVRN, ACSS3, TST, BCL2A1, OAS3, QPCT, CDH26,
STK4, MGMT, RAB23, KRT84, DNASE2, SDF2L1, ZNF354A, FBXW9, PTBP3, SIM1, PCDHGA3, OCSTAMP, CISD3, UMODL1, LARP1, ARMH1, C1orf56, HYKK, SCARF2, HTR3A, EPGN, ATF3, CHLSN, SLC25A31, CFAP418,
NXN, DNASE1L1, SP110, BIRC5, CDC42BPG, FOXR1, AOX1, SCAMP4, ADRA2C, SLC39A12, TRPV2, FKBP11, YIPF7, DPP3, TEX22, CEP89, SGO1, CSTF2T, AQR, SHPK, PALMD, MLIP, SMAD3, EPHX1, SEH1L,
RAB4B, SPATA13, H2BC10, GPAM, KIF12, TMEM185B, IL7, NUAK1, ZNF474, DNAH9, PSMD12, ZNF446, POLL, PDIA3, ADRA2A, AGR3, LIF, LIPH, AKR1C3, SLC2A10, TAF4B

Gene set: intermediate stratum of PcPV
